Compound: LE 135
Species: Homo sapiens
Database: Probes & Drugs

Targets (13):
- BLM (BLM RecQ like helicase): biochemical pActivity 4.45
- MEN1 (menin 1): biochemical pActivity 4.9
- TP53 (tumor protein p53): biochemical pActivity 4.5
- KMT2A (lysine methyltransferase 2A): biochemical pActivity 4.9
- RARA (retinoic acid receptor alpha): biochemical pActivity 5.85
- RECQL (RecQ like helicase): biochemical pActivity 4.55
- MAPT (microtubule associated protein tau): biochemical pActivity 4.55
- RARB (retinoic acid receptor beta): biochemical pActivity 6.66
- LEF: biochemical pActivity 5.0
- FTL (ferritin light chain): biochemical pActivity 4.55
- TSHR (thyroid stimulating hormone receptor): biochemical pActivity 5.4
- RORC (RAR related orphan receptor C): biochemical pActivity 4.47
- MAPK1 (mitogen-activated protein kinase 1): biochemical pActivity 4.4
